Organism: Schizosaccharomyces pombe
Source: PomBase single-locus phenotype annotations

Genes whose perturbation gives this phenotype (19):
- alp14 (microtubule polymerase alp14): alp14delta (deletion, Other) PMID:11432827
- alp4 (gamma tubulin complex GCP2 subunit Alp4): alp4-1891 (unknown, Not assayed or wild type, microscopy) PMID:11080156
- atf1 (Atf-CREB family transcription factor Atf1): atf1delta (deletion, microscopy) PMID:11460168
- bub1 (protein kinase Bub1): bub1-SATATA (amino_acid_mutation, Not assayed or wild type, microscopy) PMID:24477934; bub1-SATATA (amino_acid_mutation, Not assayed or wild type, microscopy) PMID:28017606; bub1delta (deletion, microscopy) PMID:19965387; 4 more
- bub3: bub3delta (deletion, microscopy) PMID:19680287
- dma1: dma1delta (deletion, Other) PMID:34674264
- mad1: mad1-RLK/ALA (amino_acid_mutation, Not assayed or wild type, microscopy) PMID:24477934; mad1-RL/AG (amino_acid_mutation, Not assayed or wild type, microscopy) PMID:24161933; mad1-585-676 (partial_amino_acid_deletion, Not assayed or wild type, microscopy) PMID:24477934; 9 more
- mad2: mad2-R133A (amino_acid_mutation, Not assayed or wild type, microscopy) PMID:24161933; mad2-W74A (amino_acid_mutation, Not assayed or wild type, microscopy) PMID:24161933; mad2delta (deletion, microscopy) PMID:15930132; 5 more
- mad3: mad3-KEN1-AAA (amino_acid_mutation, Not assayed or wild type, microscopy) PMID:28366743
- mis6 (centromere connector protein mis6): mis6-302 (amino_acid_mutation, Not assayed or wild type, microscopy) PMID:15930132
- mph1 (dual-specificity protein kinase Mph1): mph1-delta(1-302) (partial_amino_acid_deletion, Not assayed or wild type, microscopy) PMID:22825872
- nda3 (beta-1 tubulin): nda3-1828 (unknown, Not assayed or wild type, microscopy) PMID:9658169
- ndc80 (protein Ndc80): ndc80-AK01 (amino_acid_mutation, Not assayed or wild type, microscopy) PMID:26900649
- nuf2 (protein Nuf2): nuf2delta (deletion, microscopy) PMID:11685532; nuf2-1 (unknown, Not assayed or wild type, microscopy) PMID:11685532
- rad21 (mitotic cohesin complex non-SMC subunit Rad21): rad21-45 (amino_acid_mutation, Not assayed or wild type, microscopy) PMID:11460168
- sgo2 (shugoshin Sgo2): sgo2delta (deletion, microscopy) PMID:19965387
- sim4 (kinetochore protein sim4): sim4delta (deletion, microscopy) PMID:15930132
- slp1 (ubiquitin ligase Slp1): slp1-mr63 (amino_acid_mutation, Not assayed or wild type, microscopy) PMID:28366743
- spc7 (outer kinetochore KNL network protein, KNL-1 family member, blinkin, Spc7): TetR-spc7(1-666)-9TA (fusion_or_chimera, Not assayed or wild type, microscopy) PMID:28017606

Phenotype: abolished mitotic spindle assembly checkpoint
A cell cycle checkpoint phenotype in which cell cycle regulation mediated by the mitotic cell cycle spindle assembly checkpoint does not occur under conditions that normally trigger the checkpoint signaling and response. Normally, the mitotic spindle assembly checkpoint delays the metaphase/anaphase transition of a mitotic nuclear division until the spindle is correctly assembled and chromosomes are attached to the spindle.
Identifier: FYPO:0004318
Synonyms: abolished mitotic cell cycle spindle assembly checkpoint; mitotic spindle assembly checkpoint abolished
Parent terms: is a abnormal mitotic spindle assembly checkpoint
